Disease: Localized Malignant Neoplasm
Species: Homo sapiens
Database: DisGeNET, all sources
UMLS: C0796563
Class: Neoplastic Process

Score below 0.1, mostly text-mined (8):
KLK3, BMP6, CD44, ESR1, KLK2, NOS2, BECN1, CBX3
